regulation of neurotransmitter uptake (GO:0051580)
Homo sapiens, miEAA, GO Annotations indirect mature

microRNAs (13):
hsa-miR-939-5p, hsa-miR-6809-5p, hsa-miR-484, hsa-miR-1343-5p, hsa-miR-3127-3p, hsa-miR-124-3p, hsa-miR-182-5p, hsa-miR-506-3p, hsa-miR-485-5p, hsa-miR-6756-3p, hsa-miR-214-3p, hsa-miR-4640-3p, hsa-miR-320a-3p
